Writer's Cramp
Homo sapiens, DisGeNET, all sources

UMLS: C4316810
Class: Disease or Syndrome

Score 0.3 or more (7):
- TOR1A (torsin family 1 member A)
- THAP1 (THAP domain containing 1)
- PRKRA (protein activator of interferon induced protein kinase EIF2AK2)
- GLRA1 (glycine receptor alpha 1)
- GNAL (G protein subunit alpha L)
- ALDH5A1 (aldehyde dehydrogenase 5 family member A1)
- KMT2B (lysine methyltransferase 2B)

Score 0.1 to 0.3 (14):
- SGCE (sarcoglycan epsilon)
- DRD2 (dopamine receptor D2)
- CASR (calcium sensing receptor)
- COL6A3 (collagen type VI alpha 3 chain)
- FTL (ferritin light chain)
- GCH1 (GTP cyclohydrolase 1)
- GNA11 (G protein subunit alpha 11)
- HINT1 (histidine triad nucleotide binding protein 1)
- KCNA1 (potassium voltage-gated channel subfamily A member 1)
- TBP (TATA-box binding protein)
- CIZ1 (CDKN1A interacting zinc finger protein 1)
- TBC1D24 (TBC1 domain family member 24)
- KCTD17 (potassium channel tetramerization domain containing 17)
- PRRT2 (proline rich transmembrane protein 2)

Score below 0.1, mostly text-mined (5):
CLCN1, DYT7, SLC2A1, ARSG, ANKK1
